Organism: Caenorhabditis elegans
Source: WormEnrichr library Coexpression Predicted GO Biological Process 2018
Set type: genes predicted for the term from their co-expression with genes already linked to it

Genes (200):
aat-5, abts-3, acr-19, acy-2, aex-3, aex-6, amt-3, avr-14, avr-15, bug-1, cab-1, cal-4, camt-1, cat-1, cca-1, ccb-1, cdka-1, ceh-18, ceh-24, cha-1, che-12, cho-1, cka-2, ckk-1, ckr-2,
clip-1, cmk-1, cpna-4, cpna-5, cwp-5, daf-37, daf-5, dgk-1, dkf-2, dlk-1, dop-1, dop-2, dop-3, dop-5, dyc-1, dyn-1, eat-4, egl-10, egl-19, egl-2, egl-21, egl-23, egl-3, egl-36, egl-47,
egl-8, F10E7.9, F21D12.3, F54C9.7, flp-1, flp-11, flp-12, flp-13, flp-18, flp-7, flp-9, frm-3, gar-1, gar-2, gar-3, gbb-1, gbb-2, gcy-15, glc-3, glr-3, glr-5, gnrr-4, gpa-2, gpa-3, gpa-7,
gpcp-1, grk-2, hif-1, ida-1, jnk-1, jph-1, K09E9.4, kcc-2, kcnl-2, kin-1, kin-2, kin-29, klu-1, klu-2, kvs-1, lgc-30, lgc-38, lgc-39, lgc-41, lgc-46, lgc-50, lgc-56, lgc-57, lgc-58, lin-14,
lin-18, lite-1, lron-14, M03C11.1, madd-4, marc-5, mec-1, mec-18, mec-2, mec-9, mef-2, mgl-2, mgl-3, mod-1, nac-3, nca-2, ncx-4, nlp-1, nlp-14, npr-16, npr-18, npr-27, npr-28, npr-3, odr-10,
odr-3, olrn-1, pde-1, pde-3, pde-4, pdfr-1, plc-1, ptl-1, qui-1, rab-3, rab-37, rbf-1, rga-6, rimb-1, sad-1, saeg-1, sbt-1, scd-2, ser-2, ser-7, slo-1, slo-2, snet-1, sng-1, snn-1,
snt-1, snt-3, snt-4, snt-5, snt-7, sol-1, sta-1, sulp-1, syd-1, tag-180, tax-6, tbc-16, tbc-8, tig-2, tmc-1, tom-1, tpa-1, trk-1, trp-1, trp-2, twk-17, twk-29, twk-43, twk-7, twnk-1,
tyra-3, ubc-17, ubc-21, unc-10, unc-103, unc-104, unc-13, unc-14, unc-17, unc-18, unc-2, unc-25, unc-31, unc-36, unc-41, unc-43, unc-47, unc-49, unc-58, unc-64, unc-7, unc-77, unc-79, unc-80, unc-9

Gene set: chloride transport (GO:0006821)
